Set: Angiotensin-Converting Enzyme Inhibitors
Species: Homo sapiens
Database: Harmonizome dataset CTD Gene-Chemical Interactions
Description: An EC 3.4.15.* (peptidyl-dipeptidase) inhibitor that interferes with the action of peptidyl-dipeptidase A (EC 3.4.15.1). (Chemical Entities of Biological Interest Ontology, CHEBI_35457)
Link: http://ctdbase.org/detail.go?type=chem&acc=D000806
Set type: chemical
Association: gene-chemical associations by manual literature curation
Measurement: association by literature curation

Genes (23):
- F11 (coagulation factor XI)
- EPO (erythropoietin)
- NPPB (natriuretic peptide B)
- MMP2 (matrix metallopeptidase 2)
- MMP9 (matrix metallopeptidase 9)
- NR3C2 (nuclear receptor subfamily 3 group C member 2)
- KNG1 (kininogen 1)
- FASLG (Fas ligand)
- F12 (coagulation factor XII)
- EDN1 (endothelin 1)
- AVP (arginine vasopressin)
- FAS (Fas cell surface death receptor)
- PPP1R12A (protein phosphatase 1 regulatory subunit 12A)
- XPNPEP2 (X-prolyl aminopeptidase 2)
- IL2 (interleukin 2)
- NPPA (natriuretic peptide A)
- REN (renin)
- ABCC4 (ATP binding cassette subfamily C member 4 (PEL blood group))
- BCL2 (BCL2 apoptosis regulator)
- BAX (BCL2 associated X, apoptosis regulator)
- AGT (angiotensinogen)
- GAS6 (growth arrest specific 6)
- ACE (angiotensin I converting enzyme)
